# GOBP_NEGATIVE_REGULATION_OF_ORGANELLE_ASSEMBLY

Organism: Homo sapiens
Source: MSigDB 2026.2.Hs, GO biological process

negative regulation of organelle assembly

Members (50):
- AKT1 (AKT serine/threonine kinase 1)
- BRCA1 (BRCA1 DNA repair associated)
- CAV3 (caveolin 3)
- CCP110 (centriolar coiled-coil protein 110)
- CDK10 (cyclin dependent kinase 10)
- CDK5RAP2 (CDK5 regulatory subunit associated protein 2)
- CEP128 (centrosomal protein 128)
- CEP97 (centrosomal protein 97)
- EVI5L (ecotropic viral integration site 5 like)
- FEZ1 (fasciculation and elongation protein zeta 1)
- FEZ2 (fasciculation and elongation protein zeta 2)
- G3BP1 (G3BP stress granule assembly factor 1)
- G3BP2 (G3BP stress granule assembly factor 2)
- GDI2 (GDP dissociation inhibitor 2)
- KAT2A (lysine acetyltransferase 2A)
- KAT2B (lysine acetyltransferase 2B)
- KATNIP (katanin interacting protein)
- KIF24 (kinesin family member 24)
- LIMA1 (LIM domain and actin binding 1)
- LIMK2 (LIM domain kinase 2)
- LPAR1 (lysophosphatidic acid receptor 1)
- LRRK2 (leucine rich repeat kinase 2)
- LUZP1 (leucine zipper protein 1)
- MAP4 (microtubule associated protein 4)
- MARCHF7 (membrane associated ring-CH-type finger 7)
- MPHOSPH9 (M-phase phosphoprotein 9)
- MTM1 (myotubularin 1)
- NBDY (negative regulator of P-body association)
- NUPR1 (nuclear protein 1, transcriptional regulator)
- ODF2L (outer dense fiber of sperm tails 2 like)
- PHF23 (PHD finger protein 23)
- PINK1 (PTEN induced kinase 1)
- RAB10 (RAB10, member RAS oncogene family)
- RBM14 (RNA binding motif protein 14)
- SAXO6 (stabilizer of axonemal microtubules 6)
- SCFD1 (sec1 family domain containing 1)
- SEC22B (SEC22 homolog B, vesicle trafficking protein)
- SMAD4 (SMAD family member 4)
- SMCR8 (SMCR8-C9orf72 complex subunit)
- STYXL1 (serine/threonine/tyrosine interacting like 1)
- TBC1D30 (TBC1 domain family member 30)
- TBC1D7 (TBC1 domain family member 7)
- TCHP (trichoplein keratin filament binding)
- TESK1 (testis associated actin remodelling kinase 1)
- TMEM39A (transmembrane protein 39A)
- TRIM32 (tripartite motif containing 32)
- TRIM37 (tripartite motif containing 37)
- USP10 (ubiquitin specific peptidase 10)
- WDR44 (WD repeat domain 44)
- YAP1 (Yes1 associated transcriptional regulator)

Exact source: GO:1902116
